Set: homeostasis, dataset: 48tg8
Species: Homo sapiens
Database: Enrichr library Enrichr Users Contributed Lists 2020
Set type: gene lists contributed by users
Resource: https://maayanlab.cloud/Enrichr

Genes (91):
TSPAN9, NUSAP1, OGFRL1, TREM2, SLC15A3, CEP55, NRG1, RRM2, E2F8, KIF20A, TPX2, MET, CHAF1A, HK3, NEK2, E2F1, MSR1, BUB1, RAD51AP1, F10, GPRC5B, LMNB1, DNASE1L3, TOP2A, EPX,
KIF18B, NEIL3, FOXM1, GZMB, SACK1D, MKI67, CKAP2L, SKA1, CXCL10, PRC1, SGMS2, ST8SIA6, MELK, TICRR, PLEKHA6, IRF6, CIT, PRG2, NUF2, EMP1, INCENP, SHCBP1, KIF15, SPDL1, TBC1D2,
PRSS12, NCAPG, SPAG5, CDKN1A, CENPF, GPR141, STIL, SLC6A19, FES, E2F2, NCAPH, KCNC1, PRR11, FGD2, CENPE, KIF2C, CCNA2, CTSG, GZMH, PROM1, MNDA, KIF11, CXCL9, CDK1, TROAP,
FAM20A, RCN3, SAPCD2, BUB1B, TTC28, TACC3, CSF2RB, GDA, CDC25C, AURKB, ARHGAP19, LTBR, PYHIN1, RAB44, KIF14, CDCA5
